Organism: Sus scrofa
Source: Gene Ontology annotations
Aspect: cellular component
Evidence codes: IEA electronic annotation

Genes annotated directly (3):
- EMILIN3 (elastin microfibril interfacer 3): part of, IEA
- EMILIN2 (elastin microfibril interfacer 2): part of, IEA
- EMILIN1 (elastin microfibril interfacer 1): part of, IEA

GO term: EMILIN complex
The elastin microfibril interface located protein (EMILINs) are glycoprotein complexes of the C1q/TNF superfamily characterized by an N-terminal EMI domain. EMILIN homotrimers assemble to form supramolecular EMILIN structures.
Identifier: GO:1990971
Parent terms: is a protein complex involved in cell-matrix adhesion; is a extracellular protein-containing complex; part of elastic fiber
